negative regulation of insulin secretion
Mus musculus, Gene Ontology annotations

Any process that stops, prevents, or reduces the frequency, rate or extent of the regulated release of insulin.

Identifier: GO:0046676
Synonyms: down regulation of insulin secretion; down-regulation of insulin secretion; downregulation of insulin secretion
Parent terms: is a negative regulation of protein secretion; is a regulation of insulin secretion; is a negative regulation of peptide hormone secretion
Regulates: negatively regulates insulin secretion
Child terms with annotated genes: negative regulation of insulin secretion involved in cellular response to glucose stimulus (26)
Aspect: biological process
Evidence codes: IBA biological aspect of ancestor; IDA direct assay; IEA electronic annotation; IGI genetic interaction; IMP mutant phenotype; ISO sequence orthology; ISS sequence or structural similarity; TAS traceable author statement

Genes annotated directly (29):
- Abcc8 (ATP-binding cassette, sub-family C member 8): involved in, IMP PMID:16924481; IDA PMID:25771886; ISO
- Acvr1c (activin A receptor, type IC): acts upstream of or within, IMP (negatively regulates insulin secretion) PMID:18480258
- Srrm3 (serine/arginine repetitive matrix 3): involved in, IMP PMID:36759540; ISO; IEA
- Rptor (regulatory associated protein of MTOR, complex 1): involved in, IMP PMID:23092880
- Midn (midnolin): acts upstream of or within, ISO PMID:24187134
- Pfkl (phosphofructokinase, liver, B-type): acts upstream of or within, IDA PMID:9287040
- Gnaz (guanine nucleotide binding protein, alpha z subunit): involved in, IMP PMID:18096703
- Vsnl1 (visinin-like 1): acts upstream of or within, IMP PMID:16731532
- Ccn3 (cellular communication network factor 3): involved in, IDA PMID:23705021
- Fam3d (FAM3 metabolism regulating signaling molecule D): involved in, ISS; IEA; ISO; ISS PMID:12160727
- Prkn (parkin RBR E3 ubiquitin protein ligase): acts upstream of or within, ISO
- Hdac1 (histone deacetylase 1): involved in, IEA
- Sytl4 (synaptotagmin-like 4): acts upstream of or within, IMP (negatively regulates insulin secretion) PMID:16890542
- Sirt4 (sirtuin 4): acts upstream of or within, IGI with Glud1 PMID:16959573; IMP PMID:16959573 | involved in, ISS; IEA; ISO
- Stxbp5l (syntaxin binding protein 5-like): acts upstream of or within, IDA PMID:21998599
- Srebf1 (sterol regulatory element binding transcription factor 1): acts upstream of or within, IMP (negatively regulates insulin secretion) PMID:16890542
- Kcnb1 (potassium voltage gated channel, Shab-related subfamily, member 1): involved in, IMP PMID:17767909
- Ghrl (ghrelin): acts upstream of or within, IMP PMID:17130496; ISO PMID:17130496 | involved in, ISS
- Gnao1 (guanine nucleotide binding protein, alpha O): involved in, IMP PMID:20622165; IMP PMID:21220323
- Ghsr (growth hormone secretagogue receptor): acts upstream of or within, ISO PMID:17130496
- Kcnj11 (potassium inwardly rectifying channel, subfamily J, member 11): involved in, IMP PMID:16924481; IMP PMID:33196462; IEA; ISO
- Rest (RE1-silencing transcription factor): involved in, ISS; IEA; ISO
- Chga (chromogranin A): involved in, IBA
- Psmd9 (proteasome (prosome, macropain) 26S subunit, non-ATPase, 9): involved in, ISO; ISS PMID:16099819
- Kcnj6 (potassium inwardly-rectifying channel, subfamily J, member 6): involved in, TAS PMID:34636409
- Inhbb (inhibin beta-B): acts upstream of or within, IMP PMID:18480258
- Ptpn11 (protein tyrosine phosphatase, non-receptor type 11): acts upstream of or within, IMP PMID:15520383
- Foxo1 (forkhead box O1): involved in, IDA PMID:12219087; IDA PMID:27457971
- Adra2a (adrenergic receptor, alpha 2a): involved in, IMP (occurs in type B pancreatic cell) PMID:17992256; IDA (occurs in type B pancreatic cell) PMID:1898674; IMP (occurs in type B pancreatic cell) PMID:1898674; IEA; 1 more

Genes annotated directly: involved in, ISO (8):
Kcnq1 Irs1 Mtnr1a Pde8b Nos1 Ppp3ca Mtnr1b Ptger3

Genes annotated directly: involved in, ISO; IEA (4):
- Npff (neuropeptide FF-amide peptide precursor)
- Uts2 (urotensin 2)
- Drd2 (dopamine receptor D2)
- Hadh (hydroxyacyl-Coenzyme A dehydrogenase)

Further genes annotated to more specific terms (24):
- Crhr2 (corticotropin releasing hormone receptor 2)
- Eny2 (ENY2 transcription and export complex 2 subunit)
- Epha5 (Eph receptor A5)
- Fkbp1b (FK506 binding protein 1b)
- Hmgcr (3-hydroxy-3-methylglutaryl-Coenzyme A reductase)
- Jagn1 (jagunal vesicle mediated transporter 1)
- Klf7 (Kruppel-like transcription factor 7 (ubiquitous))
- Map4k4 (mitogen-activated protein kinase kinase kinase kinase 4)
- Mup1 (major urinary protein 1)
- Mup11 (major urinary protein 11)
- Mup2 (major urinary protein 2)
- Mup3 (major urinary protein 3)
- Mup4 (major urinary protein 4)
- Mup5 (major urinary protein 5)
- Ndufaf2 (NADH:ubiquinone oxidoreductase complex assembly factor 2)
- Nmu (neuromedin U)
- Nmur1 (neuromedin U receptor 1)
- Pde1c (phosphodiesterase 1C)
- Pde3b (phosphodiesterase 3B, cGMP-inhibited)
- Pde4c (phosphodiesterase 4C, cAMP specific)
- Pim3 (Pim3, proto-oncogene, serine/threonine kinase)
- Ptpmt1 (protein tyrosine phosphatase, mitochondrial 1)
- Tbc1d1 (TBC1 domain family, member 1)
- Ucp2 (uncoupling protein 2 (mitochondrial, proton carrier))
